Gene set: nmi
Species: Homo sapiens
Database: Harmonizome dataset GeneRIF Biological Term Annotations
Description: N-myc (and STAT) interactor. NMYC interactor (NMI) encodes a protein that interacts with NMYC and CMYC (two members of the oncogene Myc family), and other transcription factors containing a Zip, HLH, or HLH-Zip motif. The NMI protein also interacts with all STATs except STAT2 and augments STAT-mediated transcription in response to cytokines IL2 and IFN-gamma. The NMI mRNA has low expression levels in all human fetal and adult tissues tested except brain and has high expression in cancer cell line-myeloid leukemias. [provided by RefSeq, Jul 2008] (NCBI Entrez Gene Database, 9111)
Set type: biological term
Association: gene-biological term associations from literature-supported statements describing functions of genes
Measurement: association by literature curation

Genes (15):
- BCL2 (BCL2 apoptosis regulator)
- BRCA1 (BRCA1 DNA repair associated)
- CDKN2A (cyclin dependent kinase inhibitor 2A)
- DAPK1 (death associated protein kinase 1)
- DKK1 (dickkopf Wnt signaling pathway inhibitor 1)
- ERN1 (endoplasmic reticulum to nucleus signaling 1)
- ETS1 (ETS proto-oncogene 1, transcription factor)
- IFI35 (interferon induced protein 35)
- MAPK8 (mitogen-activated protein kinase 8)
- MYC (MYC proto-oncogene, bHLH transcription factor)
- NMI (N-myc and STAT interactor)
- PLEKHO1 (pleckstrin homology domain containing O1)
- SOX10 (SRY-box transcription factor 10)
- STAT1 (signal transducer and activator of transcription 1)
- TERT (telomerase reverse transcriptase)
